# dementia

Organism: Homo sapiens
Source: DISEASES (Jensen lab), knowledge channel; confidence from 1 to 5

A cognitive disorder resulting from a loss of brain function affecting memory, thinking, language, judgement and behavior.

Genes annotated directly (3):
- APP (amyloid beta precursor protein): confidence 4, AmyCo
- MAPT (microtubule associated protein tau): confidence 4, AmyCo | confidence 5, MedlinePlus
- SNCA (synuclein alpha): confidence 4, AmyCo | confidence 5, MedlinePlus

Genes annotated directly: confidence 5, MedlinePlus (5):
APOE, CHMP2B, GBA1, GRN, SNCB

Further genes annotated to more specific terms (44):
A2M, ABCA7, ADAM10, AGRN, APCS, C1QA, C1QB, C1QC, C3, CLU, CST3, CTSB, CTSD, DBN1, DNMT1, GPC1, GSK3A, GSK3B, HNRNPA1, HNRNPA2B1, HSPG2, HTT, IL6, ITM2B, MT-ND1,
MT-ND2, NOTCH3, PPP5C, PRNP, PSEN1, PSEN2, RALGPS2, SDC1, SDC2, SDC3, SERPINA3, SORL1, TIMM8A, TM2D3, TREM2, UNC5C, VCP, YWHAE, YWHAZ

Identifier: DOID:1307
Synonyms: Amentia; amentias; dementias; familial dementia; familial dementias; senile paranoid dementia
Parent terms: is a cognitive disorder; is a Diseases of the Aged
Child terms with annotated genes: deafness-dystonia-optic neuronopathy syndrome (1); ITM2B-related cerebral amyloid angiopathy 2 (13); hereditary sensory neuropathy type 1E (1); Alzheimer's disease (28); Creutzfeldt-Jakob disease (8); Lewy body dementia (5); Huntington's disease (1); Gerstmann-Straussler-Scheinker syndrome (3); vascular dementia (1); Frontotemporal Lobar Degeneration (6)
